Organism: Arabidopsis thaliana
Source: Gene Ontology annotations
Aspect: molecular function
Evidence codes: IDA direct assay; IEA electronic annotation

Genes annotated directly (2):
- AT4G29530 (Pyridoxal phosphate phosphatase-related protein): enables, IDA PMID:26537753; IEA
- AT5G32470 (heme oxygenase-like, multi-helical): enables, IDA PMID:27677881; IEA

GO term: thiamine phosphate phosphatase activity
Catalysis of the reaction: thiamine phosphate + H2O = thiamine + phosphate.
Identifier: GO:0042131
Synonyms: thiamin monophosphate phosphatase; thiamin phosphate phosphatase activity; ThMPase
Parent terms: is a phosphatase activity
